# PMC9719461-41467 2022 35144 MOESM3 ESM.xlsx-Sup Figure 3-TP53 1 TP53

Organism: Homo sapiens
Source: Enrichr library Rummagene transcription factors
Set type: gene sets mined from supplementary tables of open-access papers
Resource: https://rummagene.com/

Genes (59):
AKT1, ALK, APC, AR, ARID1A, ATM, BRAF, BRCA1, BRCA2, CCND2, CCNE1, CDH1, CDK12, CDK6, CDKN2A, CHEK2, DDR2, EGFR, ERBB2, ESR1, EZH2, FANCA, FBXW7, FGFR1, FGFR2,
FGFR3, GATA3, GNAS, IDH1, IDH2, JAK2, JAK3, KEAP1, KIT, KRAS, MAP2K1, MAPK1, MAPK3, MET, MLH1, MSH6, MTOR, NF1, NFE2L2, NOTCH1, NRAS, NTRK1, PALB2, PDGFRA, PIK3CA,
PMS2, PTEN, RET, RIT1, ROS1, STK11, TERT, TSC1, VHL

Study: PMC9719461
